Disease: psoriasis 15
Species: Rattus norvegicus
Database: Rat Genome Database disease ontology annotations
Description: A psoriasis characterized by pustular psoriasis that has material basis in heterozygous mutation in the AP1S3 gene on chromosome 2q36.1.
Identifier: DOID:0111281
Synonyms: AP1S3-RELATED CONDITION; PSORS15
Parent terms: is a psoriasis
Evidence codes: ISO sequence orthology

Genes annotated directly (1):
- Ap1s3 (adaptor related protein complex 1 subunit sigma 3): ISO from ClinVar PMID:25741868 | susceptibility, ISO from OMIM
